Organism: Escherichia coli K-12
Source: Gene Ontology annotations
Aspect: molecular function
Evidence codes: IDA direct assay; IEA electronic annotation; IMP mutant phenotype; NAS non-traceable author statement

Genes annotated directly (3):
- dppA (dipeptide ABC transporter periplasmic binding protein): enables, IDA PMID:10537211
- surA (chaperone SurA): enables, IEA
- torD (trimethylamine-N-oxide reductase-specific chaperone): enables, IMP PMID:18522945

Complexes and other annotated entities (6):
- Dipeptide ABC transporter complex: enables, NAS PMID:9751644
- Heme/dipeptide ABC transporter complex, dppA variant: enables, NAS PMID:11147841
- Heme/dipeptide ABC transporter complex, mppA variant: enables, NAS PMID:16905647
- Peptide ABC transporter complex: enables, NAS PMID:17873039
- Putative amino acid ABC transporter complex: enables, NAS PMID:18634750
- Putative peptide ABC transporter: enables, NAS PMID:18634750

GO term: peptide binding
Binding to a peptide, an organic compound comprising two or more amino acids linked by peptide bonds.
Identifier: GO:0042277
Parent terms: is a binding
